Organism: Homo sapiens
Source: Harmonizome dataset GeneRIF Biological Term Annotations
Set type: biological term
Association: gene-biological term associations from literature-supported statements describing functions of genes
Measurement: association by literature curation

Genes (12):
- AHR (aryl hydrocarbon receptor)
- CD52 (CD52 molecule)
- CD63 (CD63 molecule)
- HIF1A (hypoxia inducible factor 1 subunit alpha)
- ITGB1 (integrin subunit beta 1)
- KCNK2 (potassium two pore domain channel subfamily K member 2)
- NEUROG1 (neurogenin 1)
- PTEN (phosphatase and tensin homolog)
- STAT3 (signal transducer and activator of transcription 3)
- TIMP1 (TIMP metallopeptidase inhibitor 1)
- TOP2A (DNA topoisomerase II alpha)
- YBX1 (Y-box binding protein 1)

Set: nsc
